Organism: Homo sapiens
Source: Harmonizome dataset GAD Gene-Disease Associations
Set type: disease
Association: gene-disease associations curated from genetic association studies
Measurement: genetic association by data aggregation from genome-wide association and other genetic association studies

Genes (466):
ACE, ADAD1, ADAMTS14, ADRB2, AHI1, AKT3, ALK, APEX1, APEX2, APOA1, APOC2, APOE, ASAP1, ASAP2, ATXN2, AXDND1, BACH2, BAG6, BATF, BAX, BCL2, BCL2L1, BDNF, BICD1, BRCA1,
BRCA2, BTNL2, C1GALT1, C2, C7, CACNG4, CASP10, CASP2, CASP3, CASP5, CASP7, CASP8, CASP9, CBLB, CCL1, CCL11, CCL13, CCL17, CCL2, CCL22, CCL5, CCL7, CCL8, CCNH, CCR1,
CCR2, CCR5, CD1A, CD1E, CD226, CD24, CD274, CD40, CD58, CD6, CD80, CD86, CDK7, CDSN, CEP112, CEP170, CFB, CFLAR, CHML, CHRM2, CHRM3, CIITA, CIMAP1B, CLEC16A, CLECL1,
CNR1, CNTF, COMT, CPAMD8, CRYAB, CSMD1, CTLA4, CTNNA3, CTSS, CXCL12, CXCR4, CXCR5, CYP24A1, CYP27B1, CYP2D6, CYP2R1, DBH, DBP, DCHS2, DCLRE1C, DCTN1, DDB2, DHX16, DIPK1A, DKKL1,
DRD3, DUSP1, EBF1, ECE2, EEF1AKMT3, EHMT2, EME1, EN1, EPS15L1, ERBB3, ERCC1, ERCC2, ERCC3, ERCC4, ERCC5, ERCC6, ERCC8, ESR1, EVI5, EXO1, FAS, FASLG, FCRL3, FEN1, FH,
FLOT1, FMN2, FOXO3, GABBR1, GABRA3, GBP1, GCA, GFI1, GIPR, GNB3, GPC5, GPC6, GREM2, GSTM1, GSTT1, GTF2H1, GTF2H4, GTF2H5, H6PD, HAVCR1, HCG4, HCG4P8, HCG9, HELZ, HFE,
HLA-A, HLA-B, HLA-C, HLA-DMA, HLA-DMB, HLA-DPB1, HLA-DQA1, HLA-DQA2, HLA-DQB1, HLA-DQB2, HLA-DRA, HLA-DRB1, HLA-DRB5, HLA-F, HLA-G, HLA-J, HNMT, HSPB2, ICAM1, IDO1, IFIH1, IFNA17, IFNAR1, IFNAR2, IFNG,
IFNGR2, IGF2R, IGHV4-28, IL10, IL12A, IL12B, IL12RB2, IL18R1, IL1A, IL1B, IL1R1, IL1RN, IL2, IL21, IL21R, IL23R, IL26, IL2RA, IL2RB, IL4, IL4R, IL6, IL7, IL7R, IRF4,
IRF5, IRF8, IRF9, ITGA4, JAK1, JAK2, KANK1, KCNH7, KCNIP1, KIF1B, KIF21B, KIF5A, KIR2DL1, KIR2DL2, KIR2DL3, KIR2DL4, KIR2DL5A, KIR2DP1, KIR2DS1, KIR2DS2, KIR2DS3, KIR2DS4, KIR2DS5, KIR3DL1, KIR3DL2,
KIR3DL3, KIR3DS1, KLRB1, KMO, LAG3, LEKR1, LEP, LIF, LIG3, LIG4, LILRA3, LMNB1, LTA, MALT1, MANBA, MAPK1, MBD4, MBP, MC1R, MCCD1, MEFV, MERTK, MET, METTL1, MGAT5,
MGC45800, MICA, MICB, MICD, MIF, MLANA, MMP1, MMP12, MMP2, MMP3, MMP9, MMS19, MNAT1, MOG, MPG, MPHOSPH9, MPO, MPV17L2, MRE11, MROH2B, MT-ND5, MTHFR, MTRR, MUS81, MUTYH,
MXI1, MYNN, MYO9B, NBN, NCKAP5, NDFIP1, NDUFS2, NECTIN2, NEIL1, NEIL2, NELFE, NFKBIL1, NGF, NHEJ1, NLRP11, NOD1, NOD2, NOS1, NOS2, NOS2P1, NOS2P2, NOS3, NOTCH4, NR3C1, NTHL1,
OAS1, OGG1, OLIG3, OPN3, OR12D3, OR2H1, OR2H2, PARP1, PARP2, PCNA, PCSK5, PDCD1, PDE4B, PDZRN4, PECAM1, PHACTR2, PIAS1, PLAU, PLD5, PNKP, PNMT, PNPT1, POLB, POLD1, POLE,
POLG, PON1, POPDC3, POU5F1, PPARA, PPARG, PPP1R11, PRF1, PRKCA, PRKDC, PRKRA, PRNP, PSMB9, PSMD2, PSORS1C1, PTAFR, PTGER4, PTPRA, PTPRC, PVR, RAD21L1, RAD23A, RAD23B, RAD51, RAD51B,
RAD51C, RAD51D, RAD52, RAD54B, RAD54L, RELN, RFC1, RFC2, RFC4, RFC5, RGMA, RGS1, RGS14, RGS2, RGS7, RIGI, RNF39, RPA1, RPA2, RPA3, RPL5, RPS6KB1, RYR2, SAE1, SDCCAG8,
SELE, SELL, SELP, SELPLG, SERPINE1, SH2B3, SH2D2A, SH3GL2, SLC11A1, SLC15A2, SLC25A27, SLC25A36, SLC30A7, SLC44A4, SMUG1, SP140, SPARCL1, SPEF2, SPP1, ST8SIA1, STAT1, STAT3, STAU2, STMN1, SUMF1,
SVIL, SYK, TAC1, TAGAP, TAP1, TAP2, TBATA, TBC1D2, TCF19, TDG, TGFB1, TH, TLR1, TLR10, TLR2, TLR3, TLR4, TLR5, TLR6, TLR7, TLR8, TLR9, TMEM39A, TMEM74B, TNF,
TNFAIP3, TNFRSF1A, TNFSF10, TNFSF14, TNXB, TP53, TRB, TRIM10, TRIM15, TRIM2, TRIM26, TRIM40, TSBP1, TYK2, TYR, UBD, UCP2, VAV2, VCAM1, VDR, VWA7, WDR64, WRN, XAB2, XPA,
XPC, XRCC1, XRCC2, XRCC3, XRCC4, XRCC5, XRCC6, YWHAG, ZBTB46, ZFP36L1, ZIC1, ZMIZ1, ZNF433, ZNF45, ZNF767P, ZP4

Gene list: multiple sclerosis
A demyelinating disease that involves damage to the fatty myelin sheaths around the axons of the brain and spinal cord resulting in demyelination and scarring. (Human Disease Ontology, DOID_2377)
